spermine and spermidine degradation I
Homo sapiens, Biocyc, Enrichment Map gene sets

Identifier: PWY-6117

Genes (5):
- AOC3 (amine oxidase copper containing 3)
- PAOX (polyamine oxidase)
- SAT1 (spermidine/spermine N1-acetyltransferase 1)
- SAT2 (spermidine/spermine N1-acetyltransferase family member 2)
- SMOX (spermine oxidase)
